# immunodeficiency 73c with defective neutrophil chemotaxis and hypogammaglobulinemia

Organism: Rattus norvegicus
Source: Alliance of Genome Resources disease annotations
Evidence codes: IEA electronic annotation

A combined immunodeficiency characterized by onset of recurrent infection in early childhood, impaired neutrophil chemotaxis, decreased B cells, hypogammaglobulinemia, and other variable features that has material basis in homozygous or compound heterozygous mutation in the RAC2 gene on chromosome 22q12.

Associated genes (1):
- Rac2 (Rac family small GTPase 2): implicated via orthology, IEA based on RAC2 (Hsa)

Identifier: DOID:0112062
Synonyms: IMD73C; immunodeficiency 73C
Parent terms: is a autosomal recessive disease; is a combined immunodeficiency
